Organism: Homo sapiens
Source: Harmonizome dataset DISEASES Text-mining Gene-Disease Association Evidence Scores
Set type: disease
Association: gene-disease associations from automated text-mining of biomedical literature
Measurement: association by text-mining

Genes (95):
- GNPAT (glyceronephosphate O-acyltransferase)
- PEX1 (peroxisomal biogenesis factor 1)
- PEX2 (peroxisomal biogenesis factor 2)
- SLC25A17 (solute carrier family 25 member 17)
- PEX6 (peroxisomal biogenesis factor 6)
- PEX12 (peroxisomal biogenesis factor 12)
- PEX16 (peroxisomal biogenesis factor 16)
- PEX13 (peroxisomal biogenesis factor 13)
- PEX26 (peroxisomal biogenesis factor 26)
- PEX3 (peroxisomal biogenesis factor 3)
- HSD17B4 (hydroxysteroid 17-beta dehydrogenase 4)
- PEX14 (peroxisomal biogenesis factor 14)
- CAT (catalase)
- PEX10 (peroxisomal biogenesis factor 10)
- PIPOX (pipecolic acid and sarcosine oxidase)
- ACAA1 (acetyl-CoA acyltransferase 1)
- ACOX3 (acyl-CoA oxidase 3, pristanoyl)
- PEX5 (peroxisomal biogenesis factor 5)
- SCP2 (sterol carrier protein 2)
- ACOX1 (acyl-CoA oxidase 1)
- KLHL13 (kelch like family member 13)
- ABCD3 (ATP binding cassette subfamily D member 3)
- PHYH (phytanoyl-CoA 2-hydroxylase)
- TYSND1 (trypsin like peroxisomal matrix peptidase 1)
- ABCD1 (ATP binding cassette subfamily D member 1)
- PMVK (phosphomevalonate kinase)
- EHHADH (enoyl-CoA hydratase and 3-hydroxyacyl CoA dehydrogenase)
- CCDC62 (coiled-coil domain containing 62)
- FRRS1L (ferric chelate reductase 1 like)
- PGAM5 (PGAM family member 5, mitochondrial serine/threonine protein phosphatase)
- PEX19 (peroxisomal biogenesis factor 19)
- MVK (mevalonate kinase)
- ACOX2 (acyl-CoA oxidase 2)
- ACAA2 (acetyl-CoA acyltransferase 2)
- ABCD2 (ATP binding cassette subfamily D member 2)
- SH3BP4 (SH3 domain binding protein 4)
- DAO (D-amino acid oxidase)
- SRPK3 (SRSF protein kinase 3)
- HACL1 (2-hydroxyacyl-CoA lyase 1)
- AGXT (alanine--glyoxylate aminotransferase)
- AGPS (alkylglycerone phosphate synthase)
- SSR4 (signal sequence receptor subunit 4)
- PLXNB3 (plexin B3)
- AMACR (alpha-methylacyl-CoA racemase)
- IDI1 (isopentenyl-diphosphate delta isomerase 1)
- DNAH8 (dynein axonemal heavy chain 8)
- GPD1 (glycerol-3-phosphate dehydrogenase 1)
- DDO (D-aspartate oxidase)
- MID1 (midline 1)
- UGT8 (UDP glycosyltransferase 8)
- BCAP31 (B cell receptor associated protein 31)
- FKTN (fukutin)
- SLC27A4 (solute carrier family 27 member 4)
- GPD2 (glycerol-3-phosphate dehydrogenase 2)
- AKR1D1 (aldo-keto reductase family 1 member D1)
- CERK (ceramide kinase)
- IDH3G (isocitrate dehydrogenase (NAD(+)) 3 non-catalytic subunit gamma)
- PDZD4 (PDZ domain containing 4)
- MVD (mevalonate diphosphate decarboxylase)
- PAFAH1B1 (platelet activating factor acetylhydrolase 1b regulatory subunit 1)
- TPR (translocated promoter region, nuclear basket protein)
- SREBF2 (sterol regulatory element binding transcription factor 2)
- MFF (mitochondrial fission factor)
- TMEM245 (transmembrane protein 245)
- TPH2 (tryptophan hydroxylase 2)
- DCLK1 (doublecortin like kinase 1)
- DBI (diazepam binding inhibitor, acyl-CoA binding protein)
- ACAT1 (acetyl-CoA acetyltransferase 1)
- MYO5A (myosin VA)
- SUOX (sulfite oxidase)
- TALDO1 (transaldolase 1)
- ASL (argininosuccinate lyase)
- ACADVL (acyl-CoA dehydrogenase very long chain)
- NES (nestin)
- ETFA (electron transfer flavoprotein subunit alpha)
- DCX (doublecortin)
- SLC25A20 (solute carrier family 25 member 20)
- EN1 (engrailed homeobox 1)
- ITPR3 (inositol 1,4,5-trisphosphate receptor type 3)
- FFAR1 (free fatty acid receptor 1)
- MARCKS (myristoylated alanine rich protein kinase C substrate)
- ATP1A2 (ATPase Na+/K+ transporting subunit alpha 2)
- CYP27A1 (cytochrome P450 family 27 subfamily A member 1)
- TSKU (tsukushi, small leucine rich proteoglycan)
- SPAST (spastin)
- ASPA (aspartoacylase)
- GSS (glutathione synthetase)
- GALNS (galactosamine (N-acetyl)-6-sulfatase)
- GNE (glucosamine (UDP-N-acetyl)-2-epimerase/N-acetylmannosamine kinase)
- UGCG (UDP-glucose ceramide glucosyltransferase)
- FDPS (farnesyl diphosphate synthase)
- SRI (sorcin)
- RPS19 (ribosomal protein S19)
- PER3 (period circadian regulator 3)
- DECR1 (2,4-dienoyl-CoA reductase 1)

Gene list: zellweger syndrome
A peroxisomal disease that is characterized by the reduction or absence of functional peroxisomes in the cells of an individual that has_material_basis_in autosomal recessive inheritance of a mutation in the peroxisome biogenesis factor (PEX) genes. (Human Disease Ontology, DOID_905)
